GO term: negative regulation of norepinephrine uptake
Species: Mus musculus
Database: Gene Ontology annotations
Description: Any process that stops, prevents, or reduces the frequency, rate or extent of the directed movement of norepinephrine into a cell.
Identifier: GO:0051622
Synonyms: down regulation of norepinephrine uptake; down-regulation of norepinephrine uptake; downregulation of norepinephrine uptake; negative regulation of levarterenol uptake; negative regulation of noradrenaline uptake; negative regulation of norepinephrine import
Parent terms: is a negative regulation of transport; is a regulation of norepinephrine uptake
Regulates: negatively regulates norepinephrine uptake
Aspect: biological process
Evidence codes: ISO sequence orthology

Genes annotated directly (1):
- Snca (synuclein, alpha): involved in, ISO
